Gene list: Dyschromatosis universalis hereditaria
Species: Homo sapiens
Database: Enrichr library Rare Diseases AutoRIF Gene Lists
Set type: genes associated with a disease
Resource: https://amp.pharm.mssm.edu/geneshot/

Genes (20):
ABCB6, ADAM10, ADAR, ADARB1, CREB1, ENPP1, GNAS, KIT, KITLG, KRT5, MAP2K2, MC1R, MNT, PMEL, POMC, REN, SASH1, SPRED1, SRI, TYRP1
